GO term: SCF ubiquitin ligase complex binding
Species: Arabidopsis thaliana
Database: Gene Ontology annotations
Description: Binding to a SCF ubiquitin ligase complex.
Identifier: GO:1905761
Synonyms: CDL1 complex binding; CRL1 complex binding; Cul1-RING ubiquitin ligase complex binding; cullin-RING ligase 1 binding; SCF complex binding; Skp1/Cul1/F-box protein complex binding
Parent terms: is a protein-containing complex binding
Aspect: molecular function
Evidence codes: IBA biological aspect of ancestor; IPI physical interaction

Genes annotated directly (3):
- VOZ2 (vascular plant one zinc finger protein 2): enables, IPI with AT1G55660 PMID:38616490
- EXO70E2 (exocyst subunit exo70 family protein E2): enables, IPI with RING PMID:39337952
- AT3G48880 (RNI-like superfamily protein): enables, IPI with SKP1 PMID:29770510; IBA

Genes annotated directly: enables, IBA (9):
AT5G52480, AT4G05460, AT4G05470, AT4G05475, AT4G05497, AT4G05490, AT4G05500, AT4G03630, AT4G11580
